microRNA set: GO0045596 negative regulation of cell differentiation
Species: Homo sapiens
Database: miEAA, miRWalk GO mature

microRNAs (47):
hsa-miR-424-5p, hsa-miR-18a-3p, hsa-miR-185-5p, hsa-miR-335-5p, hsa-miR-375-3p, hsa-miR-181c-5p, hsa-miR-103a-3p, hsa-miR-26b-5p, hsa-miR-138-5p, hsa-miR-34a-5p, hsa-miR-16-5p, hsa-miR-107, hsa-miR-155-5p, hsa-miR-26a-5p, hsa-miR-29b-3p, hsa-miR-124-3p, hsa-miR-449a, hsa-miR-1180-3p, hsa-miR-218-5p, hsa-miR-30b-5p, hsa-miR-449b-5p, hsa-miR-195-5p, hsa-miR-29c-3p, hsa-miR-203a-3p, hsa-miR-22-3p,
hsa-let-7a-5p, hsa-let-7e-5p, hsa-miR-29a-3p, hsa-miR-191-5p, hsa-miR-34c-5p, hsa-miR-137-3p, hsa-miR-125b-5p, hsa-miR-129-5p, hsa-miR-30c-5p, hsa-miR-484, hsa-miR-34b-3p, hsa-miR-30a-3p, hsa-let-7b, hsa-let-7b-5p, hsa-miR-34b-5p, hsa-miR-744-5p, hsa-miR-1303, hsa-miR-193b-3p, hsa-miR-615-3p, hsa-miR-21-5p, hsa-miR-101-3p, hsa-miR-19a-3p
